Organism: Xenopus tropicalis
Source: Gene Ontology annotations
Aspect: biological process
Evidence codes: IBA biological aspect of ancestor; IEA electronic annotation

Genes annotated directly (1):
- uso1 (USO1 vesicle transport factor): acts upstream of or within, IEA

Genes annotated directly: involved in, IBA (6):
- bet1 (Bet1 golgi vesicular membrane trafficking protein)
- sec22b (SEC22 homolog B, vesicle trafficking protein)
- vti1a (vesicle transport through interaction with t-SNAREs 1A)
- vti1b (vesicle transport through interaction with t-SNAREs 1B)
- yipf4 (Yip1 domain family member 4)
- yipf7 (Yip1 domain family member 7)

GO term: vesicle fusion with Golgi apparatus
The joining of the lipid bilayer membrane around a vesicle to the lipid bilayer membrane around the Golgi.
Identifier: GO:0048280
Parent terms: is a vesicle fusion; is a Golgi organization; part of Golgi vesicle transport
